Methanosarcina barkeri: curated Gene Ontology annotations
Source: UniProt-GOA
Evidence codes: EXP inferred from experiment; IDA direct assay; ISS sequence or structural similarity

methanogenesis (biological process, GO:0015948)
- mtbB2 (Dimethylamine methyltransferase MtbB2): involved in, ISS
- mtbA (Methylcobamide:CoM methyltransferase MtbA): involved in, IDA PMID:10852929
- mtbB1 (Dimethylamine methyltransferase MtbB1): involved in, IDA PMID:10852929

[methyl-Co(III) methylamine-specific corrinoid protein]:coenzyme M methyltransferase activity (molecular function, GO:0043833)
- mtbA: enables, EXP PMID:8702528; enables, EXP PMID:9195968

dimethylamine methyltransferase activity (molecular function, GO:0043791)
- mtbB2: enables, ISS
- mtbB3 (Dimethylamine methyltransferase MtbB3): enables, ISS
- mtbA: enables, IDA PMID:10852929
- mtbB1: enables, IDA PMID:10852929

methylthiol:coenzyme M methyltransferase activity (molecular function, GO:0044683)
- mtsA (Methylated-thiol--coenzyme M methyltransferase): enables, IDA PMID:8932317
- mtsB (Methylated-thiol--corrinoid protein MtsB): enables, IDA PMID:8932317

monomethylamine methyltransferase activity (molecular function, GO:0043852)
- mtmB2 (Monomethylamine methyltransferase MtmB2): enables, IDA PMID:16096277
- mtmC1 (Monomethylamine corrinoid protein 1): enables, IDA PMID:7635826
- mtmB1 (Monomethylamine methyltransferase MtmB1): enables, IDA PMID:9642198
